# Postsynapse

Organism: Homo sapiens
Source: Enrichr library Jensen COMPARTMENTS
Set type: proteins located in a subcellular compartment
Resource: http://compartments.jensenlab.org/

Genes (367):
DAB1, NECTIN3, KCTD12, MAP4, GRIN3B, SHPK, SRI, CHRNA6, CHRNA3, GRID2, DLG2, MAGI2, MAPK8IP2, ATAD1, GABRR3, EPHA7, GABRA5, GABRD, CHRNA1, GPER1, KCNAB2, PPP1CA, SHARPIN, GIPC1, CNIH2,
CHRND, PICALM, VPS35, OPHN1, DMD, RGS10, LAMA2, ITGA8, ANK1, SLC8A1, SIPA1L1, GABRA2, MECP2, DVL1, FXR1, ADGRB3, FBXO2, SLC17A7, GABRA6, DTNBP1, DMTN, LRFN3, STRN4, CHRNA4, GHRL,
ALS2, PSD3, HTR3B, SIGMAR1, CHRM1, ZMYND8, APBB1, KCND2, KCTD16, PTCH1, DNAJC6, NETO1, PTPRO, CACNG5, GRIP1, STRN, DCLK1, DISC1, CHRNA10, SHANK3, NEFH, CAMK2G, NETO2, SRGAP2, CHRM2,
HOMER2, CHRM4, NSMF, CTTNBP2, CHRNE, LIN7C, AKT1, DNM2, SLC29A1, MUSK, NEURL1, CHRM3, SYNPO, SYN3, DAG1, FMR1, DNM3, DLG3, PDLIM5, PRKAR2B, FRMPD4, FARP1, ARHGAP44, ABI1, DGKI,
CLSTN3, IGSF9B, GRIN2A, GLRA4, KCNN2, MTMR2, ANKS1B, KLHL17, NSF, IL1RAPL1, SRC, CHRNA7, PJA2, GRIN2D, GABBR1, AXIN1, LRRTM1, CHRNA9, EPB41L3, LRFN1, GRM7, TENM2, MT-ND2, CBLN1, IFNGR1,
RGS20, GAP43, OPRM1, ARFGAP1, SHANK2, ITGB1, GRIN2B, ARFGEF2, CADPS2, CPEB4, DBNL, HIP1R, KCNB1, CAP2, CHRNB3, CHRM5, ADAM10, GPHN, GABRA3, PPP1R9A, GABRB1, DLG4, CRYAB, OPRD1, SH2D5,
DNAJA3, FYN, NLGN1, NCS1, STX4, NTSR1, SPTBN1, COL13A1, ACTN2, NPAS4, DRP2, P2RX3, DLGAP2, SEMA4F, PRKCG, CANX, BCR, IGF2BP1, MAP1B, RAB3GAP1, ARC, ATP1A2, ASAP1, GRM1, LIN7A,
CDK5R1, CNKSR2, HOMER1, LRFN2, LYN, GNG3, SOS1, HOMER3, CACNA1C, BAIAP2, DLGAP1, FAIM2, HPCA, TMUB1, PTK2B, GABRP, SHANK1, LRRK2, LRRTM2, P2RX4, MAPT, GOPC, PCLO, SEPTIN11, MAGEE1,
CHRNB2, LRRC7, NRGN, ADORA1, CRIPT, ADGRB1, MINK1, GABRQ, GABRA1, F2R, MT3, SEMA4C, NOS1, KCNJ2, DLGAP3, SHC4, ITPKA, SYNDIG1, CLSTN1, ATP1A3, NR1D1, GRIA2, MEF2C, CDK5, ASIC2,
PPP3CA, LZTS1, HTR3A, CTNNA2, PLCB4, CNIH3, CPEB1, MIB1, ARHGAP32, GABRA4, PICK1, CHRNA5, CTTN, LRRTM3, CHRNB1, GLRA3, FBXO45, DRD2, GRIA1, CABP1, PALMD, DRD4, GRM3, SYT11, PTEN,
TRPV1, GABRG2, SSPN, SNCA, LRRTM4, LRP8, SRCIN1, RGS19, BMPR2, NLGN2, MYL7, MYH10, LIN7B, RAPSN, PCDHB8, CPEB3, AXIN2, FUS, ARF1, MPDZ, NPFF, NTRK2, KCNC2, ATP1A1, PCDH8,
PRR7, LRP4, GABRB2, RTN4, GABRG3, GRIN2C, SYNGAP1, ZC4H2, COMT, GABRR2, PALM, IQSEC3, ANK2, CAMK2A, PPP1CC, GABRR1, GRM5, SYNE1, GRIK4, ADD3, KALRN, GRID2IP, GRIK3, P2RY1, APP,
GABRE, CHRNB4, ADD2, RUSC1, GRIK1, GLRB, ANK3, SYN1, ITPR1, GRIA3, RAB8A, SEZ6, GRIA4, GLRA2, LZTS3, SORCS3, BSN, CACNG8, EPS8, GSK3A, PKP4, CHRNG, KCTD8, UTRN, LRRC4C,
ARHGEF2, SPOCK1, P2RX1, LRRC4, PDPK1, NPTN, KCNJ4, TANC1, SLC8A2, GRIN3A, GRIK5, CHRNA2, NSG1, NLGN4X, CLSTN2, GLRA1, ARRB2, RGS14, NLGN4Y, BNIP3, GSK3B, SLC8A3, TIAM1, ARRB1, CNN3,
GRID1, GABBR2, GRIN1, GABRG1, GPM6A, GRIK2, NLGN3, ARF4, HCRT, EEF2K, LPAR1, GABRB3, EPHA4, HIP1, DLG1, CAMK2N1, TAMALIN
